Gene list: regulation of peptidyl-serine phosphorylation
Species: Homo sapiens
Database: Harmonizome dataset GO Biological Process Annotations 2023
Description: Any process that modulates the frequency, rate or extent of the phosphorylation of peptidyl-serine. (Gene Ontology, GO_0033135)
Link: http://amigo.geneontology.org/amigo/term/GO_0033135
Set type: biological process
Association: gene-biological process associations from curated gene annotations
Measurement: association by literature curation

Genes (94):
AKAP9, AKT1, AMH, APP, ARAF, ATP2B4, AVP, AXIN1, BCAR3, BDNF, BRAF, CALCR, CAPRIN2, CAV1, CD44, CNKSR3, CNOT12, CNOT9, CREBL2, CSF3, DKK1, DMD, DMTN, DOCK7, EGFR,
EIF4G1, FNIP1, FNIP2, GAS6, GPD1L, HAX1, HCLS1, HDAC6, HRC, HSP90AA1, HSP90AB1, IL11, IL6, INPP5J, INPP5K, IRGM, LATS1, LIF, MAD2L2, MLXIPL, NCK1, NCK2, NGF, NLRP2B, NOS1,
NSD1, NTF3, NTF4, NTRK3, OPRD1, OSM, PAK1, PAQR3, PARK7, PDCD10, PDE4D, PFN2, PINK1, PPM1F, PRKD1, PRKD2, PTEN, RACK1, RAF1, RAMP3, RASSF2, RIPK2, RPTOR, SFRP2, SH2D1A,
SH2D3A, SH2D3C, SMAD7, SNCA, SPRY2, SPTBN4, STK4, STOX1, TBK1, TCL1A, TCL1B, TENM1, TFRC, TGFB1, TNF, TRIM6, TXN, VEGFA, WNT3A
